Organism: Homo sapiens
Source: ChEA3 tissue library, heart
Content: genes co-expressed with the factor in samples of this tissue

Co-expressed genes (300):
SANBR, TYW5, ZNF585A, PRKD3, ZNF253, RPS6KA5, SGK3, ANKRD36B, FAM161A, INIP, C12orf76, SGO2, DCAF16, SEC14L6, ZNF419, CCDC125, CLCN2, NIBAN3, ACBD7, ATP10B, RP11-386I23.1, MTBP, ADH4, DYNC2LI1, RIMKLBP2,
SLC27A5, AP1G1, AP003068.18, CATSPERG, ST7L, GALR1, GALK2, NTRK3, ANKMY1, AK7, NEK2, CASP8, TRIQK, SLC35E3, PCDHA9, ADARB1, CFAP74, ARSK, KLK10, RP11-402K9.1, POLN, ABCC2, ACTG1P9, KCNAB3, CAMK1G,
SDR42E1, LAX1, GCNT3, CEP76, RP11-526A4.1, IFT20, ANKRD36BP2, TSPAN19, LRTOMT, GSDMA, ACER3, CFAP46, KB-1980E6.2, EEF1A1P4, TGFA, SLC9A4, CEP41, PLEKHD1, RP3-499B10.3, THADA, TNFRSF9, CLLU1, CNBD2, INPP5F, TEX101,
MAP3K15, HMGB1P8, AC008686.1, GSG1, SPATA21, HERPUD2, RP11-820K3.3, SULT1C4, ETF1P2, FUT3, ARHGAP8, CCL28, MPZL3, AC083899.1, SPATA31C1, ZFR2, GCM1, SCML4, ZNF765, RP11-270M14.1, SLC51A, MZB1, TDRD12, MROH8, KRT18P59,
PNPLA1, STAR, FAM9B, DISP1, CHIAP2, RP13-130D24.1, HSP90AA2P, RNASE10, TTPA, SMCR8, RPL21P135, MS4A4E, TP53AIP1, ZNF556, GPN2, SLC26A8, RP11-1016B18.1, KRT8P11, SLC6A11, C4orf36, UGT1A10, USP9YP3, ZNF440, KLF2P4, CACNA1B,
KCNV2, GFRAL, PDILT, ARHGAP42P4, RP11-331G2.6, MRI1, CIROZ, RPSAP69, UPP2, SHC1P2, AGGF1P3, PKMP5, GAPDHP20, CPB2, RP11-334E6.2, PATE1, CD70, CKAP2P1, SLC25A38P1, PPP1R26P2, RP11-98P2.1, RAET1K, OTOG, RP11-160H12.3, RPSAP5,
TNRC18P3, SLC38A11, ZNF33CP, ELAPOR1, DDX6P2, AC009518.2, RP11-294C11.8, AC007551.2, KRTAP5-5, RP11-15H7.2, RP11-28O3.1, OR7D1P, SIGLEC21P, RP11-72M10.8, OR11H6, OR14C36, KRT76, RPS11P6, DUX4L19, OPN1MW, EVPL, SWSAP1, UBASH3A, RAET1E, AP1S3,
MANSC1, ZNF83, TAF8, SLC7A14, PSG6, RP11-52B19.10, AMDHD1, GNG3, TSSK1A, FRMPD2B, DEF6, ZCWPW2, TENM1, FAM90A24, ZNF114, IKBKE, RNF212, P2RX3, OTOA, MDS2, CXCL16, DCDC1, SPC25, TMEM68, MUC20P1,
MUC13, FCGR3B, DDX25, TULP2, NAV3, PRDM7, IL1R2, B3GALT1, SDCCAG8, RGS8, ABC7-42404400C24.1, TRPV4, FBXO24, SLC36A4, NFKBIB, RP11-484L7.2, EYS, SLIRP, KCNC2, PPP6C, TAOK2, NEIL3, PSTPIP1, MAGIX, STAP2,
MPPED1, SLC16A2, ZNF439, MMP8, COQ7, TREM1, CD101, TMEM191C, KCNJ10, RP11-212P7.1, REXO1L1P, MFSD2B, APOBEC3G, CNTN1, VRK2, RP11-345J4.3, BMP8B, CTD-3105H18.18, EMC4, ZNF724, NOS2P3, MGMT, RP11-586D19.1, BRPF1, RAP1GAP,
FNTA, FRMPD1, USP33, CTRL, CC2D1A, PRELID3A, MAP1LC3C, SIPA1L3, USP54, PROSER3, TWIST1, ZNF100, ZNF566, C16orf95, GIMAP2, CDH15, ZBTB40, C21orf58, RP11-80H18.3, IL7R, PSMD12, CACNA1A, ZNF544, ASB7, KRT15,
ARHGEF39, ZNF687, PLD6, FAM111A, NME6, RPAP2, SS18L1, TRPV1, DUSP19, ZNF486, KIF18B, ZFP64, USP19, RP11-451G4.2, LY75-CD302, HLA-DQB1, TSSC2, CINP, ERICH1, HDDC3, DHODH, C16orf89, GMIP, GTF2H2, PSD4

Transcription factor: ZNF677 (zinc finger protein 677)
